Organism: Homo sapiens
Source: Enrichr library HuBMAP ASCTplusB augmented 2022
Set type: marker genes of a cell type
Resource: https://hubmapconsortium.github.io/ccf-asct-reporter/

Genes (102):
ABRAXAS1, AFG2A, ALG11, APLF, ATAD2B, ATP6V0D2, ATP8B3, ATP9B, ATXN3, BAZ2B, BCLAF3, C5AR2, C6orf163, CA5B, CCDC122, CCDC125, CCDC81, CCDC90B, CCT6B, CEP112, CEP162, CFLAR, CLN5, CNKSR3, DNAI4,
EREG, FAAP24, FAM151B, FER, GCNT3, GPR157, HELB, HMGN2P46, HOOK3, INTS6, INTU, IRAK1BP1, KCNA7, KYNU, LCLAT1, MBD5, MCTP2, MDM4, METTL25, N4BP2L2, NAALADL2, NEDD4, NLRP12, NOX4, ODF2L,
PCDHGA8, PEAK1, PLEKHA5, PRDM5, RAET1E, RP11-849H4.2, RPLP0P2, SCLT1, SDCCAG8, SFT2D2, SH2D3A, SHPRH, SIGLEC15, SLC35E3, SMAD2, SOD2, STK3, TBC1D32, TEX9, TFPI, TLCD2, TM4SF19, TMEM154, TNFRSF9, TNRC6B,
TSPAN10, UGGT2, VPS13B, WDPCP, WTIP, ZKSCAN3, ZNF124, ZNF268, ZNF345, ZNF347, ZNF426, ZNF442, ZNF480, ZNF527, ZNF562, ZNF563, ZNF564, ZNF578, ZNF66, ZNF665, ZNF674, ZNF69, ZNF70, ZNF713, ZNF85,
ZNF850, ZRANB3

Set: Inh L3-5 VIP IGDCC3 - Brain
